# CEFAMANDOLE SODIUM

Organism: Homo sapiens
Source: Probes & Drugs

Targets (9):
- ALDH1A1 (aldehyde dehydrogenase 1 family member A1): biochemical pActivity 4.85
- CYP3A4 (cytochrome P450 family 3 subfamily A member 4): biochemical pActivity 7.2
- FBXO3 (F-box protein 3): biochemical pActivity 4.8
- HPGD (15-hydroxyprostaglandin dehydrogenase): biochemical pActivity 4.8
- HSD17B10 (hydroxysteroid 17-beta dehydrogenase 10): biochemical pActivity 4.5
- KDM4E (lysine demethylase 4E): biochemical pActivity 4.7
- MAPT (microtubule associated protein tau): biochemical pActivity 4.97
- RORC (RAR related orphan receptor C): biochemical pActivity 4.45
- TDP1 (tyrosyl-DNA phosphodiesterase 1): biochemical pActivity 4.75
